Aspergillus ustus: curated Gene Ontology annotations
Source: UniProt-GOA
Evidence codes: EXP inferred from experiment; ISS sequence or structural similarity

cytoplasm (cellular component, GO:0005737)
- ucdG (L-tyrosine:2-oxoglutarate aminotransferase ucdG): located in, ISS

geranylfarnesyl diphosphate synthase activity (molecular function, GO:0044687)
- AuAS (Aspergildiene synthase): enables, EXP PMID:33480256

geranylgeranyl diphosphate synthase activity (molecular function, GO:0004311)
- AuAS: enables, EXP PMID:33480256
